Z4.aapp
Caenorhabditis elegans, WormBase anatomy annotations

Post-embryonic cell of pedigree Z4.aapp.

Identifier: WBbt:0007741
Parent terms: is a post-embryonic cell

Genes expressed here (1):
- lin-12 (lin-12/Notch intracellular domain): WBPaper00002277
